Severe malnutrition
Homo sapiens, DisGeNET, all sources

UMLS: C0311276
Class: Disease or Syndrome

Score below 0.1, mostly text-mined (13):
- ATM (ATM serine/threonine kinase)
- CD14 (CD14 molecule)
- CDA (cytidine deaminase)
- CRP (C-reactive protein)
- H2AX (H2A.X variant histone)
- IL6 (interleukin 6)
- IL10 (interleukin 10)
- MPI (mannose phosphate isomerase)
- PMM2 (phosphomannomutase 2)
- SELP (selectin P)
- TNF (tumor necrosis factor)
- TTR (transthyretin)
- TMEM11 (transmembrane protein 11)
